# hsa-miR-425

Organism: Homo sapiens
Source: Harmonizome dataset TargetScan Predicted Conserved microRNA Targets
Set type: microRNA
Association: target gene-microRNA associations predicted using conserved miRNA seed sequences
Measurement: association by computational motif search

microRNA 425. microRNAs (miRNAs) are short (20-24 nt) non-coding RNAs that are involved in post-transcriptional regulation of gene expression in multicellular organisms by affecting both the stability and translation of mRNAs. miRNAs are transcribed by RNA polymerase II as part of capped and polyadenylated primary transcripts (pri-miRNAs) that can be either protein-coding or non-coding. The primary transcript is cleaved by the Drosha ribonuclease III enzyme to produce an approximately 70-nt stem-loop precursor miRNA (pre-miRNA), which is further cleaved by the cytoplasmic Dicer ribonuclease to generate the mature miRNA and antisense miRNA star (miRNA*) products. The mature miRNA is incorporated into a RNA-induced silencing complex (RISC), which recognizes target mRNAs through imperfect base pairing with the miRNA and most commonly results in translational inhibition or destabilization of the target mRNA. The RefSeq represents the predicted microRNA stem-loop. [provided by RefSeq, Sep 2009] (NCBI Entrez Gene Database, 494337)

Genes (211):
PTPRN2 DNAJC27 IGF1 SLC31A1 UBQLN1 MAP3K5 PSMD12 TRMT13 PEX13 SSX2IP MAP3K20 RTL6 RNF145 SH3RF1 ATP5PB SLC6A1 PPP4R3A MINDY2 HIC2 EFHD2 POPDC1 SIAH2 ARMCX3 FAM133B ZNF24
POMT2 CLCN4 CADM4 PDCD10 STAG3L4 LCOR PCMT1 CBL FSCN1 WTAP CPEB1 ARMC8 MYO5A SLC39A10 VIT LARP4B WWC3 DDX18 HNRNPUL2 AMPH FST CAB39 PPM1F AP3M1 CAB39L
ZNF449 TNC DIP2C AFF4 ANK3 FOXJ3 ZNF423 UBQLN2 MEF2C PTP4A2 CBX6 RALGAPA2 ZBTB34 PTCH1 MR1 CYGB SPATS2L STEEP1 HNRNPD SDE2 SRSF11 MAML1 SERP1 TSN GJA3
DGKG KALRN TNFSF13B N4BP2L1 CSNK1G1 ZNF148 PPP2R2A ACADSB RGMB UXS1 ATP5MC3 ANO8 LIF FGF9 ITPKB N4BP2 GIT1 THRB GNS CFL2 LOXL2 HOXC5 CDON MTCL2 FAM135B
RANBP3 RPP14 HDGF C3orf70 DUSP16 KIF21B CPEB2 AQP11 ARHGAP36 OBI1 SAMD4A LIN7C ACAN XYLT1 PRDM8 ZFHX3 SDK2 POU4F1 SLC8A3 STK39 DNAJB6 SRSF1 ERLEC1 SCAI PALS1
SLC6A6 PAK2 CTNND1 SYNCRIP ADK STRIP2 ZFHX4 DYRK1A NUFIP2 SMAD2 NLRC5 TM9SF3 KPNA6 AGFG2 HDLBP SERPINE1 REPS2 EFNB2 SAMTOR MSL2 GLIS3 CALM1 ZC3H6 FZD1 DICER1
HABP2 CD274 SENP1 BPNT2 TGFBR2 EPN2 AGFG1 FZD4 MEGF9 PGK1 TAOK1 HNRNPA3 ARL3 ALG9 XPNPEP3 ERP44 NEXMIF CPLX2 HLF NRARP FBXO41 QTMAN SEMA6A SMARCA5 MATR3
DUSP19 SCAMP1 TLK1 PHF21A ANTXR1 FBN1 SOCS7 PHIP ZNF831 TMEM260 CCND1 ENTPD7 TIMP2 RCOR1 PEG10 KIAA1549L LPP IFFO2 CREBZF FUT9 GABRB3 CREB1 SPRY3 SHISA9 NCAM1
KLF3 BNC2 TENT4B TMEM127 MIDEAS MID1 CUX1 RLIM BCLAF1 STRN TANC2

Link: http://www.targetscan.org/cgi-bin/targetscan/vert_70/targetscan.cgi?mirg=hsa-miR-425
